Metaphase I oocyte maturation arrest
Homo sapiens, Human Phenotype Ontology gene annotations

Failure of oocytes to proceed through the stages of meiosis with stoppage at the first metaphase stage.

Identifier: HP:0031516
Synonyms: Metaphase I oocyte meiotic arrest; Oocyte arrest at metaphase I; Oocyte meiotic arrest at metaphase I
Parent terms: is a Oocyte maturation arrest

Genes with this phenotype in their diseases (17):
- NLRP2 (NLR family pyrin domain containing 2): Female infertility due to oocyte meiotic arrest (ORPHA:488191, frequent)
- CDC20 (cell division cycle 20): Female infertility due to oocyte meiotic arrest (ORPHA:488191, frequent)
- CHEK1 (checkpoint kinase 1): Female infertility due to oocyte meiotic arrest (ORPHA:488191, frequent)
- FBXO43 (F-box protein 43): Female infertility due to oocyte meiotic arrest (ORPHA:488191, frequent)
- TUBB8 (tubulin beta 8 class VIII): oocyte maturation defect 2 (OMIM:616780, 20/20); Female infertility due to oocyte meiotic arrest (ORPHA:488191, frequent)
- NLRP7 (NLR family pyrin domain containing 7): Female infertility due to oocyte meiotic arrest (ORPHA:488191, frequent)
- TRIP13 (thyroid hormone receptor interactor 13): oocyte maturation defect 9 (OMIM:619011, 3/4)
- PATL2 (PAT1 homolog 2): oocyte maturation defect 4 (OMIM:617743, 2/2); Female infertility due to oocyte meiotic arrest (ORPHA:488191, frequent)
- TLE6 (TLE family member 6, subcortical maternal complex member): Female infertility due to oocyte meiotic arrest (ORPHA:488191, frequent)
- KPNA7 (karyopherin subunit alpha 7): Female infertility due to oocyte meiotic arrest (ORPHA:488191, frequent)
- PANX1 (pannexin 1): Female infertility due to oocyte meiotic arrest (ORPHA:488191, frequent)
- MOS (MOS proto-oncogene, serine/threonine kinase): Female infertility due to oocyte meiotic arrest (ORPHA:488191, frequent)
- ZFP36L2 (ZFP36 like 2 zinc finger CCCH-type): Female infertility due to oocyte meiotic arrest (ORPHA:488191, frequent)
- WEE2 (WEE2 oocyte meiosis inhibiting kinase): Female infertility due to oocyte meiotic arrest (ORPHA:488191, frequent)
- NLRP5 (NLR family pyrin domain containing 5): Female infertility due to oocyte meiotic arrest (ORPHA:488191, frequent)
- PABPC1L (poly(A) binding protein cytoplasmic 1 like): oocyte/zygote/embryo maturation arrest 22 (OMIM:621093, 5/5)
- PADI6 (peptidyl arginine deiminase 6): Female infertility due to oocyte meiotic arrest (ORPHA:488191, frequent)
